PMC5784953 F7
Homo sapiens, Enrichr library PFOCR Pathways 2023

Study: PMC5784953
Set type: genes read from a pathway figure of a published paper
Resource: https://pfocr.wikipathways.org/

Genes (27):
AKT2, ALK, ARAF, BAD, BRAF, E2F2, EGF, EGFR, ERBB2, GRB2, KRAS, NRAS, PDPK1, PIK3CA, PLCG1, PLCG2, PRKCA, PRKCB, PRKCG, RARB, RXRA, RXRB, RXRG, SOS1, SOS2,
STK4, TGFA
